pyrimidine-containing compound transmembrane transport
Sus scrofa, Gene Ontology annotations

The process in which a pyrimidine-containing compound is transported across a membrane. A pyrimidine-containing compound is any compound that contains pyrimidine or a formal derivative thereof.

Identifier: GO:0072531
Synonyms: pyrimidine-containing compound membrane transport
Parent terms: is a transmembrane transport; is a nitrogen compound transport
Child terms with annotated genes: uridine transmembrane transport (5); thiamine transmembrane transport (6); pyrimidine nucleobase transmembrane transport (1); pyrimidine nucleotide import into mitochondrion (2)
Aspect: biological process
Evidence codes: IEA electronic annotation

Genes annotated directly: involved in, IEA (4):
SLC28A2, SLC28A3, SLC29A2, SLC28A1

Further genes annotated to more specific terms (9):
SLC19A2, SLC19A3, SLC22A1, SLC22A2, SLC25A19, SLC25A33, SLC25A36, SLC29A1, SLC44A4
